GO term: negative regulation of toll-like receptor 9 signaling pathway
Species: Xenopus tropicalis
Database: Gene Ontology annotations
Description: Any process that stops, prevents, or reduces the frequency, rate, or extent of toll-like receptor 9 signaling pathway.
Identifier: GO:0034164
Synonyms: negative regulation of TLR9 signaling pathway; negative regulation of toll-like receptor 9 signalling pathway
Parent terms: is a regulation of toll-like receptor 9 signaling pathway; is a negative regulation of cytoplasmic pattern recognition receptor signaling pathway
Regulates: negatively regulates toll-like receptor 9 signaling pathway
Aspect: biological process
Evidence codes: IBA biological aspect of ancestor

Genes annotated directly (1):
- gramd4 (GRAM domain containing 4): involved in, IBA
